# embryonic/larval spiracular tracheal branch 10

Organism: Drosophila melanogaster
Source: Alliance of Genome Resources curated wild-type expression

Embryonic/larval trachea that is the part of the dorsal longitudinal trunk and that runs from its branch point with transverse connective 10 to the spiracular chamber of the posterior spiracle.

Genes expressed here (1):
- dpp (decapentaplegic): (embryonic stage 12, in situ reporter) PMID:21425087; (embryonic stage 12, in situ reporter); 12 more

Identifier: FBbt:00000313
Synonyms: SB10
Parent terms: is a embryonic/larval spiracular tracheal branch; is a larval tracheal branch of Tr10
